GO term: Slx1-Slx4 complex
Species: Drosophila melanogaster
Database: Gene Ontology annotations
Description: A heterodimeric protein complex that possesses an endonuclease activity that specifically cleaves certain types of branched DNA structures; because such structures often form during the replication ribosomal DNA (rDNA) repeats, the complex plays a role in the maintenance of rDNA. The subunits are known as Slx1 and Slx 4 in budding and fission yeasts, and are conserved in eukaryotes.
Identifier: GO:0033557
Parent terms: is a nuclear protein-containing complex; part of nuclear chromosome
Aspect: cellular component
Evidence codes: IBA biological aspect of ancestor; IDA direct assay; IEA electronic annotation; ISS sequence or structural similarity

Genes annotated directly (2):
- slx1 (nuclease slx1): part of, IDA PMID:19595722; IDA PMID:19596236; IEA; ISS; 1 more
- mus312 (mutagen-sensitive 312): part of, IDA PMID:19595722; IDA PMID:19596236; IEA; IBA
